# ISOPROPAMIDE IODIDE

Organism: Homo sapiens
Source: DGIdb

Targets (4):
- CHRM1 (cholinergic receptor muscarinic 1): inhibitor; ChEMBL
- CHRM3 (cholinergic receptor muscarinic 3): inhibitor; ChEMBL
- CTDSP1 (CTD small phosphatase 1): DTC
- KDM4A (lysine demethylase 4A): DTC
